Organism: Homo sapiens
Source: RegNetwork

Targets (80):
ABL1, AIF1L, ANKRD30BL, AR, BCR, CCDC116, CCDC59, CDC37, CHUK, CXCR4, DARS1, DYNC2I1, EPS8L2, ESR1, ETFB, FANK1, FBXW4P1, FCER2, FIBCD1, FKBP5, GNAZ, HNF4A, HSP90AA1, HSP90AB1, IGLL5,
IKBKB, IL4I1, IRF8, JAZF1, KDM8, LAMC3, LHCGR, LOC100133315, MAPK1, MEIOB, METTL25, MRPL20, MRPL53, MRPS15, MRPS23, MYH14, MYO16, NAPSA, NBPF1, NKG7, NOL7, NR2C1, NR2C2AP, NUP107, NUP214,
OXT, PEBP1, PEX13, PPIL2, PRAME, PRAME-AS, PSMD3, PSTPIP1, QRFP, RAB36, RNF121, ROCK1P1, RSPH14, RXRB, SDF2L1, SERPINF1, SERPINF2, SNRPB2, SORL1, SPI1, SULT2A1, TAB1, TAB2, TMEM167B, TOP3B,
TRAF2, YDJC, YPEL1, ZNF595, ZNF718

Regulator: NR2C2 (nuclear receptor subfamily 2 group C member 2)
